microRNA set: GO0031016 pancreas development
Species: Homo sapiens
Database: miEAA, miRWalk GO mature

microRNAs (65):
- hsa-miR-375-3p
- hsa-miR-562
- hsa-miR-21-5p
- hsa-miR-17-5p
- hsa-miR-19b-3p
- hsa-miR-652-3p
- hsa-miR-204-5p
- hsa-miR-155-5p
- hsa-miR-200b-3p
- hsa-miR-148a-3p
- hsa-miR-449a
- hsa-miR-215-5p
- hsa-miR-34b-5p
- hsa-miR-1226-3p
- hsa-miR-210-3p
- hsa-miR-194-5p
- hsa-miR-335-5p
- hsa-miR-532-3p
- hsa-miR-181a-5p
- hsa-miR-200c-3p
- hsa-miR-34a-5p
- hsa-miR-484
- hsa-miR-877-5p
- hsa-miR-141-3p
- hsa-miR-10a-5p
- hsa-miR-340-5p
- hsa-miR-186-5p
- hsa-miR-214-3p
- hsa-miR-449b-5p
- hsa-miR-34c-5p
- hsa-miR-133b
- hsa-miR-106b-5p
- hsa-miR-199a-3p
- hsa-miR-744-5p
- hsa-miR-101-3p
- hsa-miR-615-3p
- hsa-miR-135a-5p
- hsa-miR-320a-3p
- hsa-miR-124-3p
- hsa-miR-23b-3p
- hsa-miR-1303
- hsa-let-7b-5p
- hsa-let-7d-5p
- hsa-miR-192-5p
- hsa-miR-200a-3p
- hsa-miR-193b-3p
- hsa-miR-34b-3p
- hsa-miR-130b-3p
- hsa-miR-135b-5p
- hsa-miR-26b-5p
- hsa-miR-206
- hsa-miR-148b-3p
- hsa-miR-30a-5p
- hsa-miR-331-3p
- hsa-miR-31-5p
- hsa-miR-130a-3p
- hsa-miR-103a-3p
- hsa-miR-18a-3p
- hsa-miR-1-3p
- hsa-miR-27a-3p
- hsa-miR-196a-5p
- hsa-miR-221-3p
- hsa-miR-324-5p
- hsa-miR-140-3p
- hsa-miR-423-5p
